TMA7 (Homo sapiens): relations recorded in MSigDB transcription factor motif sets

TMA7 has its expression controlled by ETS2; HNF4A; SP1.